Organism: Homo sapiens
Source: MSigDB 2026.2.Hs, Human Phenotype Ontology

Members (241):
ABCB6, ABCC9, ACD, ACP5, ACTB, ADAM10, ADAR, AKT1, ANAPC1, ANKLE2, ARL6IP6, ATM, ATP2A2, BLM, BPTF, BRAF, BRCA1, BRCA2, BRIP1, BUB1, BUB1B, BUB3, CACHD1, CAPRIN1, CASZ1,
CBL, CD28, CDK4, CDKN1B, CDKN1C, CDKN2B, CEP57, CHD8, CIB1, CLCN7, COL17A1, COPB1, CREBBP, CRNKL1, CSTA, CTC1, CTLA4, CWC27, CYBA, CYBB, CYBC1, DDB2, DDX11, DHX30, DKC1,
DNAJC21, DOT1L, DPP9, DSTYK, ELOVL4, ENPP1, EP300, ERCC1, ERCC2, ERCC3, ERCC4, ERCC5, ERCC6, ERCC8, ESCO2, FAAP100, FANCA, FANCB, FANCC, FANCD2, FANCE, FANCF, FANCG, FANCI, FANCL,
FANCM, FGFR3, GABRD, GGCX, GINS3, GJA1, GJB3, GJB4, GLB1, GNA11, GNAQ, GNAS, GNB2, GPNMB, GTF2H4, H4C5, HEPACAM, HLA-B, HLA-DQB1, HLA-DRB1, HMGA2, HSPG2, IDUA, IFNG, IGF1,
IGF2, IKZF1, IL6, IL7, INSR, IRF1, KCNAB2, KDM5C, KDM6A, KDM6B, KDSR, KIF1B, KIT, KITLG, KMT2D, KRAS, KRT14, KRT5, LMNA, LRRC7, LUZP1, LZTR1, MAD2L2, MAN1B1, MAP2K1,
MAP2K2, MAPK1, MAX, MDGA2, MED12, MEN1, MLH1, MMP2, MMP23B, MSH2, MSH6, MTOR, NAV3, NBN, NCF1, NCF2, NCF4, NDC1, NF1, NF2, NHP2, NONO, NOP10, NPM1, NRAS,
OSBPL2, PALB2, PARN, PCNT, PDE11A, PDPN, PHIP, PIGN, PIK3CA, PLAG1, PLEC, PLXND1, PMS2, POFUT1, POGLUT1, POLE, PORCN, PPP1CB, PRDM16, PRKAR1A, PRKCD, PRKCZ, PSENEN, PTEN, PTPN11,
RAD51, RAD51C, RAF1, RBBP8, RERE, RET, REV3L, RFWD3, RFX7, RTEL1, SASH1, SET, SH3PXD2B, SHOC2, SKI, SKIC2, SKIC3, SLC9A1, SLF2, SLX4, SMARCA2, SMARCAD1, SMARCAL1, SNAI2, SOX10,
SPECC1L, SPEN, SPRED1, ST3GAL5, STEAP3, STK11, SVBP, TAF4, TERC, TERT, TGM5, TINF2, TMC6, TMC8, TMEM127, TNFRSF1A, TNFRSF1B, TOMM7, TOP3A, TP53RK, TP63, TRIP13, TSC1, TSC2, TWIST2,
TYMS, UBAP2L, UBE2T, UBE4B, UBR1, UBR5, USB1, VHL, WASF1, WBP11, WRAP53, XPA, XPC, XRCC2, YWHAZ, ZMPSTE24

Set: HP_MACULE
Macule. A flat, distinct, discolored area of skin less than 1 cm wide that does not involve any change in the thickness or texture of the skin. [https://orcid.org/0000-0002-0736-9199]
Exact source: HP:0012733
